# ZBTB8A (zinc finger and BTB domain containing 8A) (part 2 of 2)

Organism: Homo sapiens
Source: GTRD 20.06
Method: at least one ChIP-seq meta-cluster of the factor in the promoter, -1000 to +100 bp from the transcription start site

Bound genes, continued:
DAPK2, KDM2B, PRR14L, DEAF1, TAF4, GIPR, SNAP47, AC093512.1, KIF5A, PSMG2, DRC4, EPB41L4B, ENSG00000271380, SLC16A2, CSNK1E, PRRC2B, OTUD4, TRAF3IP2-AS1, TGFB1I1, IMMP2L, ZBTB18, RFXAP, SCUBE3, BCL2, ST3GAL1,
ZHX1-C8orf76, WNT7B, NR5A2, ZNF614, SULT4A1, RYR2, GPR160, C18orf32, RYK, IRX4, E2F3, TMEM41A, RASD1, INHBB, STAC, TCEANC, BLOC1S1, SYNGAP1, KPNA5, LINC00869, IL10RB, TBL1X, CRYZ, CCNC, IRS4,
SDAD1P3, IQCK, ID4, ARF6, GPR146, FGF13, CD47, CHRNA3, GIT2, GAB2, NR3C2, ZNF213, CHCHD3, KLHL27, AIPL1, RPL36, CARD10, MAP4K1, ACACA, ADCY9, AHRR, MPI, UBE2H, DHX32, ARHGEF16,
ENSG00000197943, FLT4, NGRN, NFE2, NT5DC2, AC010595.1, ZFP36L1, PPATP1, PALM3, VIM, RNF168, LINC02777, ZEB2-AS1, ENSG00000272523, FAM53B, BLOC1S5, POLM, RNF216P1, NIBAN3, GNPNAT1, PRICKLE3, MARS1, KIAA1549, AL161937.1, ITSN1,
ENSG00000268889, TRIM24, NR4A1, SAYSD1, KLF3, PDPK1, TRAM2-AS1, HAPLN3, LOC100996437, TNRC6C, RAB11FIP5, SDHAF3, C1orf87, MROH1, CABIN1, ENSG00000273571, ENSG00000236527, TSPAN2, MGAT4B, TCF7L1, ICAM4, UTP14A, TLR3, STOX2, MYO1D,
FBXO33, GGA3, ENSG00000283619, PLCL2, ASPSCR1, CZIB-DT, ATP5MC1, HMBOX1, SEMA3B, CASTOR3P, RNU6-847P, OPTN, RPS21, CFAP161, RB1CC1, MAP3K21, TTC14, MB, ALKBH8, C19orf38, RNA5SP18, LINC01359, ZNF638, PDXK, LINC01750,
RRAGA, PRSS16, MIR3180-4, LRP6, PIK3R1, PDAP1, RCAN2, ENSG00000270876, ING5, ENSG00000249141, ENSG00000281126, AC100778.3, TASOR2, C1QL2, MIR4783, SIK2, MANEAL, DOCK9, SENP8, HK2, PPP3CB-AS1, SDR39U1, ATP2A2, APOO, SYNE3-AS1,
PALM2AKAP2, C7orf25, ATG7, BACE2, DBX2, RPIA, ARHGEF28, NFATC1, GTF2A1, NUP62, RASSF2, DPP8, GPRIN1, NMRK1, TSPAN12, LINC00327, TENT4A, GPX4, ZMIZ1-AS1, ZC3HC1, DDX1, PLAAT1, LOC646012, ICE2, TMC6,
YY1, MAP3K20, EVI5L, HOXD11, CASK, TRMT9B, AHSA2P, CFAP210, AP006621.4, NFE2L1, PITPNC1, GMEB2, CC2D1B, DST, GTPBP4, STN1, CEP57L1, TGIF2, XRCC4, PCYOX1, WDHD1, ZNF692-DT, FANK1, TYMS, SVIL,
AVPR1B, MIB2, TIMM23, MAP3K3, SNX10, MED26, CENPL, ALDH5A1, ENSG00000283196, RNF217, LINC00881, SLC60A1, TTC39A, NFKB1, PHOSPHO2, KPNB1-DT, SDHAP3, VCAN, TBC1D2, KRT17, MPRIP, ALOX15, ENSG00000260657, RAB5IF, CMC2,
RPGRIP1, NKX6-1, AZIN2, HECTD4, ZNF639, POFUT1, PPM1E, SSBP3, CFAP36, CSGALNACT2, GLOD4, CD151, AL078604.2, CCNL2, LLGL1, ENSG00000273341, MCM5, PDLIM3, TPPP, ENSG00000274760, ATP2A3, ENSG00000278144, ATP11C, CPED1, BBC3,
WDR19, ENSG00000272057, IER5, NOL4, PUF60, LPGAT1-AS1, ENSG00000274798, UNKL, ADGRB2, MAPT, GPN1, ENSG00000240052, PTOV1, LAP3, MGRN1, DDOST, AL357314.1, MIR1253, WIPF2, PDS5A, PPARG, ENTPD1-AS1, IFT74, ATG3, LRRN2,
LINC02901, VRK3, TRPV4, RNU6ATAC34P, PDE3B, HNRNPF, CPS1, FBXL5, MILIP, TIAM2, DPYSL3, MIR17HG, RPL23AP82, PAAF1, AL162591.2, TACC3, AP006621.1, NFKB2, NAGK, RUBCN, SUPV3L1, MMS22L, IRAK1, MAT2B, WNT2B,
TEP1, AC012508.2, ITGA9-AS1, ZMYM2, WWTR1, SAMD5, EFR3B, LOC101927687, IDUA, ENSG00000227175, ENSG00000182057, SLC16A11, PLD1, AL358933.1, DENND6B, TTLL1, FOXO3, NUCB2, LINC01569, PITRM1, IKBKG, HNF4G, CORO2B, DYNLL1, CDK11B,
NT5E, ITPR3, KHNYN, RWDD2B, HNRNPUL2-BSCL2, ABTB2, CLUH, DTYMK, TXLNG, BOLA3, RMI1, VOPP1, RBM18, ENOX1, CLN5, DDR1, RBM39, NT5C2, LCP1, MRRF, PRXL2A, GNAI2, SLC32A1, MT1X, TLN1,
LOC124907725, ENSG00000273988, MRTO4, BAG6, AL136301.1, SLC30A10, BTBD6, ZNF213-AS1, NFE2L3, ENSG00000272277, ENSG00000260778, HIKESHI, CENPT, MIR3162, DLGAP4-AS1, WDR33, PSD3, ENSG00000254929, GPBP1, ZEB2, BBS10, XYLB, PFN2, TSPAN14, DNAJC27,
DGLUCY, HMGN1, CDCA7L, GNG5, TMEM37, SENP2, SERAC1, AXIN1, ENSG00000253429, CSRNP2, ULBP2, AC008686.1, YAP1, PCED1B, ARMC12, MRPL21, RP2, TUFM, ZNF334, ADRB1, ENSG00000180071, CAV1, ENSG00000228265, MIRLET7IHG, NPNT,
ENSG00000274874, ENSG00000264589, ENSG00000254854, CROCC, ENSG00000226386, GFPT2, DAGLB, MAPK13, RBL2, TFPI2, SYDE2, NANOS3, SCG3, GNAS, EMC4, TIGD6, DIPK2A, ENSG00000145391, ATXN7L2, CASC3, CFAP61, AL136309.4, DYRK3, MTCL1, SEH1L,
TMEM200B, NKAIN1, SLC1A3, FYTTD1, TRMU, MIR9-1HG, ABHD11, RRP9, BRWD1, USP13, LINC01275, STIM2-AS1, EBAG9, TAP1, ASTN1, HS6ST3, AC027307.1, AREG, IL13RA1, TSPEAR-AS1, UBE2F-SCLY, BTG2-DT, LOC105369728, NDUFC1, CPEB2,
PAQR4, NFE2L2, RFFL, ENSG00000272969, STOML1, PRKACA, LOC105370103, ACADL, LOC105378482, PGF, AL139099.4, TBXT, RIMKLA, PDE8A, GRB14, APOLD1, UVSSA, ADARB1, FAM222B, AC100793.2, MGC12916, TSNARE1, CLPTM1L, MIR1302-3, SLC66A3,
MRPL20, AL160313.1, CCNE2, MCM7, AC025262.1, NFKBIB, YAP1-DT, CYB561, ENSG00000271002, CCDC74A, NDRG2, MLLT1, LPP-AS2, ENDOU, UBAC2, DYNLT2B, ENSG00000260498, SLC25A3, CAP2, MAFG, CDK9, MGAT1, ATP5F1E, SMC5, DUS4L,
AL732314.6, SERF2, CENPN, GJC1, RAB43, GTF2A2, LINC01970, ARRDC3-AS1, MME, ENSG00000248587, SPRYD4, ARAF, SLX9, AC009097.4, MYCL, GNA13, ATF5, MOB3A, WDR5, ENSG00000177822, ARC, UCHL1-DT, ANKRD28, CHP2, WDR35-DT,
VAV2, TMEM79, ZNF813, SSX2IP, TCHP, PTK2, SNAP29, EZR-AS1, METTL1, ACADM, FUZ, MAP1LC3B, LACC1, CTNS, RBM42, MRPL11, AP001062.2, CCDC92, CIBAR1-DT, RAD9A, LRWD1, CEP295, RPL39L, GLUL, C2orf72,
FSD1L, NPEPPS, ZIK1, STRA6, TRIO, CENPF, ENSG00000120709, ATP6V0E2-AS1, SPTBN1, LRP8, NPHS1, CAV2-DT, NTAQ1, MAML1, ETNPPL, SH3GL2, AC018653.3, SMCHD1, SUV39H2, GNG12-AS1, UBE2S, SFT2D3, S100PBP, POLR3G, ANKH,
NDUFV1-DT, HSP90AB1, HNRNPA2B1, BOLA3-DT, BOD1L1, NMRAL1, ALKBH4, POLE2, GTF3C3, GALNT2, LINC01547, ABCC11, TFEB, CCDC57, NUP107, ENSG00000255439, MRPL28, ENSG00000263370, ZNF571, LHPP, ENSG00000277072, AC138466.1, ARHGAP32, ODR4, PPFIA3,
RDM1, UBE2E2-DT, MIR4449, ACSL4, RN7SKP276, PI4K2B, MANBA, SMG1, RNU4-62P, PAM, MTMR10, SS18, SPESP1, WRAP73, ELAPOR2, LUC7L3, EBF1, EIF4H, ADD3, AL121761.1, DUSP7, AEBP2, TMCO1, TMEM42, TRIR,
RPL27, GTF2E2, AL022334.2, PRKCA, EMC1, COIL, ENSG00000272853, LY6S-AS1, TPGS2, ZNF587B, RUNX1T1, GALT, PPIP5K2, LGR5, RTL5, KAT8, H1-0, SLC22A11, LRP11, CLPX, ENGASE, MXD4, AC120498.9, CTCF, RN7SL1,
ENSG00000265883, SLC35E4, GZF1, PLEKHA3, AC006449.6, ENSG00000278934, KRT18P12, FUBP1, ZBTB34, RMP24, REV3L, KLF10, PPP4R2, ENSG00000226864, LLGL2, PLCB4, KPNA2, TLE5, RPLP1, SUGT1, EPDR1, ENSG00000233483, RMND5B, PTPRO, LOC124909376,
CTDP1, LINC02043, FAM216A, IL16, ENSG00000273084, MOCS2, PAX1, AC245014.1, ZSCAN30, IQANK1, AC022182.1, ZNF277, TMEM64, ARHGEF3, PSCA, TBL1XR1, TUBB, ATXN2, ENSG00000271099, MRPL24, TESMIN, MTURN, ENSG00000274817, JPX, RIPOR1,
TWSG1-DT, PARP3, PTBP1, ANKRD10, EGFLAM, ENSG00000273472, STOX1, PDP1, CHML, CFAP77, INTS12, OLA1, NUDT14, GEM, CANX, HEXIM1, SSTR5, UCP2, COQ3, CAMKK1, ENSG00000231909, PHF19, H2AZ1, IKZF2, PHAF1,
CFL1P1, GUCD1, CNOT6, GNMT, FMN2, SPIRE1, MC1R, DYRK4, EXTL2, ZMAT3, FGFR2, AC010761.6, AC010913.1, MACROD1, SLC38A4-AS1, TEX22, PFKFB3, RPS3, DDX55, TMEM268, ZBTB40, OLFM1, SURF1, AL138995.1, SEL1L2,
SYNM, CDR2-DT, SEMA3C, LDHC, LINC01336, CHRNA9, FNDC11, DAPK3, FST, ALKBH5, PCED1A, CRYGEP, INTU, AXIN2, ENSG00000176933, AC018730.1, ANXA6, SNX13, CDC25B, LOC100419928, NPAS3, FRA10AC1, ZNF460, CAPN15, ZNF576,
TOP6BL, MARCHF8, CACNG8, MIR3613, ENSG00000265008, RGS14, LRIG2-DT, CDKN1A, AC008738.1, CTNND2, TBC1D17, FGF11, INTS9, PARP1, TCFL5, NCKAP1L, NUP42, CRACR2A, TEX261, ADAMTSL5, LRRFIP1, GRK4, TNNT1, SMAD2, PDZD9,
CCNQ, PTK7, MCF2L2, ENSG00000205794, CNTLN, H2BC10, SMAD4, LBR, AF129408.1, DENND3, TRIP13, ODF2L, ADGRA2, ITGA2, FHAD1, GAS6, BRMS1L, MAPKAPK5-AS1, PROSER1, FIZ1, DKKL1, LARP1, ENSG00000254333, TBXA2R, HPSE,
SLC27A1, ENSG00000255872, CDC23, ARL6IP4, GANC, FHDC1, VPS36, SNRNP35, WDR17, ENSG00000186184, XXYLT1, CCDC175, ZDHHC14, LOC105373974, TOP2B, FAM151B-DT, LOC124906712, C6orf132, TMEM62, RBM15, CASKIN2, MPP2, MRPL38, ABL1, HGSNAT,
RASGRP1, PLCG1, TRAPPC11, SRSF9, SFRP5, PHLDA3, SRP14, ENSG00000228737, NADK, SMOX, DMAP1, PRELID3B, ENSG00000213187, LINC02846, ENSG00000225675, ZNF81, RACK1, EEF1AKMT3, CDKN2C, NBPF19, GSTP1, CLMB, RNU6-1003P, ENSG00000259319, PIP4K2A,
Z98941.1, AL137802.2, CHAC1, AC011445.2, LOC100505942, FBXO45, RAI1, SLC25A6, ARHGAP44, PHLPP2, RDH13, KIAA0513, TRIM23, KDM5A, SLC2A8, RNVU1-15, CLASP2, RGMB-AS1, NTN1, SH3RF3, SUB1, IDH2, TRIM39, ENSG00000156273, ZDHHC5,
R3HDM2-DT, ENSG00000263627, DLX1, SSBP2, ENSG00000224311, AC003102.1, HOOK2, LOC100129434, CAMP, STAU2, ST3GAL5, ANGEL2, TROAP, COA3, CACNB4, AL049796.1, FRMD6, SLC1A5, TFAP2A, PKMYT1, NUDT19, MCCC2, CACNB3, AC132872.1, ZNF821,
GOLPH3, SCD5, MIR9-3HG, ZFYVE1, PTPN13, ENSG00000245552, H4C3, NOTCH2NLA, NOVA1-DT, GAS1, OGFRL1, BICRA-AS2, KBTBD11-OT1, TENT5A, ZNF449, RBFOX2, ZFAND4, TMEM59L, GLT8D1, ROM1, TRIOBP, LHFPL2, PLCXD1, ZNF354B, MYLK,
FCGRT, SAAL1, WDR53, ASS1P5, ENSG00000276185, ENSG00000237601, SLC20A2, USF1, CCDC6, ENSG00000224647, NECAB2, VPS39, TBC1D24, AC068418.1, TMEM9, MAN1C1, ELOVL5, TNFSF12-TNFSF13, FAAH, UQCC5, ZNF263, ISYNA1, SETDB2, ANO8, MIER3,
TPI1, C6orf89, FGF9, BCKDK, EIF4G1, RBBP7, RALGAPA2, ADGRV1, ENSG00000264920, RBM33, RNF157-AS1, TGFBRAP1, CLPP, ZNF487, DONSON, RGMA, PLK3, STK33, ENSG00000245750, PHF6, PPT1, SLC2A6, GCH1, FAHD1, PYROXD1,
DGUOK-AS1, SCAF8, NXNL2, AC245014.3, Z82244.2, NOM1, MAIP1, DICER1, PSME1, CETN3, MIB1, ACTN1, NEAT1, SMG5, ANKS6, BCAS2, LRP3, PALLD, DVL2, AC079447.1, PLD2, MLEC, ABCA17P, P2RX5, TBC1D9B,
FERRY3, FBXO34, ZSCAN16-AS1, F3, SLC39A8, ARL2, WDR59, GFOD1, ZNF706, PI4KA, MEX3B, TASOR, C1orf159, RBPJ, PLXNC1, ADCK2, IQSEC1, BLTP2, PSMD8, JDP2, ACSS2, SLC25A21, PCYT2, ENSG00000274430, H2AZ2-DT,
TMEM200C, STK32A, AGL, ROGDI, FRAS1, PDK2, AKT3, RNF4, MIR4296, INO80B, AP001269.4, CKLF, IPO13, TMSB10, STXBP5L, PURA, CACFD1, NFKBIZ, AC090970.2, YAF2, FILIP1L, SMDT1, SNAPC5, FGF8, TUBB3,
ENSG00000230124, RUVBL1, AC027644.3, EVA1C, ZNF652, BBS5, VWA2, LYSMD1, MTRF1, MYO1E, AK6, PSMC2, ENSG00000257433, SRR, SRP9, PPP2CB, FOXJ1, RSAD1, IFNAR1, LBH, WDR26, CCND1, LINC02722, MIR4530, TRIM58,
SPECC1, SPIN4, TFB2M, CAMTA1, CWC25, RAB40B, ARID3B, TRAM2, HPGD, ECI2-DT, PSMA5, NARF-AS2, MAGI3, ENSG00000223475, C16orf95, SYTL1, IGF2BP3, SPTBN4, SLC39A14, SF3B4, PCDHGC3, MIMS1, COX20, DTWD2, CD6,
UBE2Q1, LOC400622, AC007405.3, ZFP69, PTK6, XKR8, RASSF7, COCH, KMT2E, NR2F6, MNT, TBC1D16, PTHLH, DSC3, RPAP3, ATG16L1, IRX5, DNAJC9, SMIM5, USP49, SALL1, ENSG00000230258, FNDC5, SNORA26, CCN1,
USP30, AL121890.2, DENND5B-AS1, ZHX1, AC083880.1, EZH2, TP53INP1, SPAG4, POLR1HASP, ENSG00000232230, WNT8A, UBE2L5, FARP1, ENSG00000257303, PCOLCE, ANKRA2, RAD23B, RCAN2-DT, MIR22HG, SIRT5, CPT2, RABL6, MREG, CTDSP1, CMTM8,
AL591845.1, ANKRD36B, DYNLT3, ABRACL, STRC, TBC1D22A, JADE2, PTPMT1, CYP4V2, AC005342.1, MSANTD2, RNMT, CRAMP1, NCOR2, CCNT1, ENDOG, CKLF-CMTM1, QKI, AL445248.1, AVPR1B-DT, HERPUD1, DNAI3, MIR933, UGDH, ISLR2,
NCAPD2, SLC35F2, IBA57-DT, BDNF, EML2, ZNF444, PPP1R13B, AC005393.1, ENSG00000267239, ZNF217, KANK1, HOXC-AS2, PCDH8, WDTC1, SYCP2, ENSG00000276784, HADH, PLXNA4, PKP4, DNAAF1, ENSG00000230641, CLN8-AS1, PITPNM1, GBA2, CLASP1,
HDGF, TMBIM6, SMARCD2, CCM2, LIG4, GOLIM4, AC011481.1, AC108142.1, STAG3L5P, DNPEP, SNHG12, MTCH2, FBXL8, PHTF1, ENSG00000234350, HNRNPAB, AL354892.1, ARHGEF39, ING2-DT, ENSG00000227589, FADS3, NFATC4, AC068389.2, PFKFB4, ASGR1,
IMPDH1, CA14, TULP4, P4HA1, TRCR1, SYCE2, IGF2BP2, ARL4A, SAMD4B, CHLSN, C3orf80, SLC7A1, B4GALT6, MIR3188, STAT1, FAM8A1, TMEM91, ANP32A, SLC30A7, SH3BP2, BICD1, NHLRC2, AC067750.1, LDLRAD4, CFAP184,
CCDC83, SP3, FRMD5, TNS2, NXPH1, ZNF827, CGRRF1, ENSG00000163156, TWSG1, CETN3-AS1, GSTCD, FGGY, ENSG00000260572, RARA, ADCY3, MPPE1, SIL1, VARS1, C6orf52, PDIK1L, DBP, RFC4, TFRC, TPD52L2, RBL1,
SZRD1, RUNX3, CMC4, AC009126.1, AC097639.1, JTB, BMP1, ATP5MC3, ENSG00000204055, ACAD9, LOC107985532, SNX30, COX16, ENSG00000276609, DLGAP4, CRHR1, PBRM1, USP34-DT, ENSG00000215878, MIR6853, AGFG2, CHD2, PACSIN2, SLC37A4, TUB,
CSNK1G2, ELMO1, JPT2, BICRAL, FASTK, P4HTM, TEKT1, ST7-AS1, TRIM59, INPP5K, MYBBP1A, IGFBP6, MICAL3, FRMD4A, MSC-AS1, GNG7, PALD1, PGBD5, HIRA, ENSG00000197912, TK2, KNOP1, AC084018.1, ZCCHC2, MLLT10,
IGFBP3, AC010271.2, ACTG1, ACAT2, EMC3, MTUS2, MIF4GD-DT, AC084018.2, PRKACB, GDF5, KCNC1, ENSG00000279048, RNF14, ANKRD18B, LOC101927896, SRCIN1, CYP51A1, ZNF148, ANKRD9, SHLD2, IGHMBP2, RAF1, MXD1, GSK3B-DT, LRRC23,
UBXN2A, ALG10, GRK3-AS1, MIR193BHG, LOC127814295, TMEM43, FIGNL2-DT, NUCLEOLIN, C4orf33, FGD6, STUM, QRICH1, GPR176-DT, PSMA7, RPL35A, LSM5, ZNF518A, ZNF710, CEP78, ENSG00000226803, FZD8, IARS1, ZNF865, EMX2OS, AL360181.4,
KIF1A, CDKN1C, RAP2C-AS1, ZBTB4, SMURF2, PDCD11, ZZZ3, DDX42, ZBTB22, ATOH8, AC026803.2, FRAT1, ABCB4, MAPK9, RPL21P18, SQOR, LINC02202, PDZD2, RAD51D, MIR1915HG, CNIH2, JAG1, ADAMTS17, P2RY2, HIPK2,
RUNX2, ANKUB1, CLDN1, TBC1D15, CCT4, RRAGC-DT, DLX6, EFNA1, ARHGAP6, SIAH1, CCDC68, ENSG00000228393, LONP2, ENSG00000256164, IZUMO4, DCLRE1B, MIR4648, PCLO, REX1BD, SDF4, AC100835.1, HIPK1-AS1, CYB5B, NOS3, NARF,
PCSK1, DCLK1, ENSG00000179038, ENSG00000267395, CCT3, ENSG00000204860, AC246785.3, TJP1, MANF, LINC02453, AFDN, ZNF599, SAXO1, FAIM, RAD21L1, KIF1B, MIR4665, MACIR, ACVR1C, LMLN, PSMD6, SSR4P1, PRDM4, GAA, ZDHHC2,
TMEM129, SLC35G2, EVL, ENSG00000251161, IVNS1ABP, HMGA2, TCEA1, DYNC1I1, YTHDF1, POLR1H, ROCK2, MET, MALAT1, MIR4710, CDCA7P1, ZNF782, REPS1, TARS2, AC079305.3, RTL6, RNF214, SEPTIN3, NUP133, MPP3, LTBP2,
CLK1, AC021016.3, AC211476.2, ENSG00000226856, CRIPT, AP4B1, SH2B2, PRPF40A, BCDIN3D-AS1, PAFAH2, AC022916.1, AC098850.2, RBM47, ENSG00000237126, SFR1, LOC124903931, NOP9, BAZ1B, KPNA3, SHLD3, FSTL3, MKI67, MAP2K3, GPT2, APRT,
BAIAP2, EPS15, SLC35F3, PDCD10, GPR6, AP000911.1, FAN1, AL031848.2, RNF145, ARFGEF1-DT, ENSG00000260081, UBE2J1, ZNF200, INTS11, SRSF2, GGNBP2, ABR, SOD1, GFI1, ENSG00000245958, WDR62, BAHCC1, AL731577.2, OGT, SGK1,
DPH5-DT, KIAA1328, KCNK1, ST8SIA2, ENSG00000272677, ENSG00000249996, TXNDC15, LIMCH1, HOXC9, KCNJ4, MICB, NFIA, HOTAIRM1, DEPDC5, UBE4B, AP3B2, DAP, ARFGEF3, PPIL6, ABCA5, HAPLN2, UBTD1, ENSG00000203706, HNRNPUL2, DAB1,
ENSG00000250299, SAR1B, ZNF511, JMJD6, ATP6V1E2, ZNF692, HOXC6, MIR3659HG, ADAMTS7, LINC02210-CRHR1, TUBB4B, PTMA, GBA1LP, ADA, GTF2H3, AL592431.1, AKAP5, MRPS6, STXBP1, SLC19A1, CHST14, LNX2, MIR3529, KATNA1, TMEM121,
ENSG00000268061, LOC124903750, FMNL2, MSRB2, FUT8, IFI30, CSTB, PCSK7, LOC100287808, ZNF630, ACVR2A, PTOV1-AS1, HIF1A, MLNR, SNX25P1, CXXC4, TBC1D8-AS1, AL450992.1, ZMYND10, MAP4K5, CRKL, DHX16, AL022724.2, TMEM191C, CHST11,
ZDHHC22, TRMO, DUSP18, ACOT7, GALR1, CISH, GRB10, RNF138, RHEBL1, ATXN1, CMTR1, AL390866.1, AL354824.1, GPCPD1, SYT17, SGMS2, PGM5P2, ENSG00000267662, PARD6B, RN7SL93P, ZNF672, MANEA-DT, ENSG00000169093, BCL2L2, TTYH2,
ZNF585A, DPF1, DENND3-AS1, UGT8, MSL3, TNS2-AS1, WTIP, FO704657.1, AHCYL1, ENSG00000228191, ST7-OT4, STMP1, LOC105376060, AL355001.2, TPK1, SMARCA2, CERS4, MCOLN1, PSMA1, ADNP2, AC110285.6, TAMM41, CNST, COXFA4L3, ENSG00000272562,
MED12L, TATDN2, PPP2R5C, ANKRD13A, ZNF850-DT, HTRA3, HARS1, MIR5091, ZFP14, TMEM44, PYGO2, ENSG00000233246, AL391335.1, METTL26, AP2M1, SP110, NLE1, RNPS1, AKAP12, HLA-DMA, FBXO27, WDR5B-DT, RBM27, DHX38, PCMTD2,
TUT4, CHD3, FAM171B, MHENCR, HNRNPUL1, ERI1, PRMT6, HEG1, MIR194-1, NPW, SCMH1, CHMP5, HAUS1, RNVU1-34, ENSG00000278982, SSTR5-AS1, TBL3, TOR1A, IRAK4, PSMB9, ATRNL1, XKR4, AP001107.5, LMBR1L, PRDM11,
COLGALT1, WWC2-AS2, NOL8, MAPT-IT1, ENSG00000279673, AC009961.1, AC007881.3, GRM3, SCN1B, PPP1R15B, BIRC3, TEDC1, DIS3L2, ENSG00000250770, ABHD3, COQ10A, CANT1, VPS72, PDE1B, AC091271.1, BAMBI, THAP4, HEY2, TMTC4, KDM2A,
CNNM4, GNPDA1, LMBR1, SF3B2, AFF1, ATG4B, CIAO3, ASNS, ADCY5, ENSG00000279988, TIMP1, PHRF1, MIR3197, FBXO28, SEC63, DGKQ, LIPA, CLIP1, NDNF, TEX38, ENSG00000232104, IKZF4, FRG1BP, MSANTD2-AS1, RNU6-360P,
GRHL3, SIGMAR1, ATF3, ZNF527, EFHC1, ZNF140, SIAH2, RBMS1, CRYZL1, MIDN, CAMK2N2, KPNB1, MYL12B, FBXL17, TAF5L, ENSG00000258982, ELAVL1, RCN2, MLXIP, APC, GIPC1, ENSG00000240050, ENSG00000279752, MTO1, ENSG00000272273,
TMEM87A, ENSG00000280394, TSC22D1, ZNF236, CCDC183, BEND6, ZNF540, UBE2O, DNAJC9-AS1, ZYX, E2F2, DOCK4, ATAD2, ITM2C, SLC16A6, ZC3H11A, BBLNP1, ICA1, TOM1L1, ETF1, PLPBP, SEMA7A, MEMO1, QPCT, DDX50,
COA4, ENSG00000226435, REPIN1, PTPN2, SESN1, TMEM221, DHTKD1, G6PD, INKA2, ST13, ENSG00000260430, SEPTIN2, EFCAB14, MPHOSPH8, GLUD1, PDIA4, SLC22A23, GTF2A1-AS1, NEK2-DT, MBLAC2, HNRNPD, KANSL1, SKIC2, SERTM1, SPC24,
CDKN2A, GPD1L, CFAP410, KIF15, ARHGAP42, C9orf163, AC010205.1, WASHC2C, GPAT4, GINS1, YWHAZ, PLEKHH2, LRRC37A3, TRIM7, PCNX2, HSD11B2, ENSG00000271576, GORAB-AS1, C8orf82, FZD7, STIM2, ENSG00000259577, LENG9, SPRY2, SLC25A16,
AURKB, SLC12A6, RPS20P17, LRCH1, BCAR3, CCDC62, WWC1, PIGP, RNF166, MSL1, ATF7IP2, TMEM70, CARD19, HNRNPA0, TMEM185B, ZHX3, LINC01511, AC092634.4, FAM161B, SPSB1, MEIS2, GPHRB, ENSG00000158169, AGO1, PINX1,
MIR3663, NMNAT1, IDI1, ERGIC1, HOXA10, SF3A1, AC099343.2, DCAF8-DT, C5orf24, KLHL42, OPA3, LINC-PINT, MRPL4, NREP, ENSG00000271200, PAQR3, GPS2, MIR638, SMIM10L2B, ENSG00000260281, NUBPL, ENSG00000276538, HIPK3, PDCD2, JAK2,
EIF4E, STMN3, ANO10, PDXDC2P, C1orf185, MICOS13, APLP1, UGDH-AS1, BNIP3, HMGB1, PRSS27, PTPRA, NT5M, SRCAP, COMMD10, EDRF1, AC138207.4, RAET1K, RAC1, MYL6, TMEM87B, UBE2R2, AARD, TGFB1, ENSG00000279660,
SHISAL2B, PRKD3-DT, LOC124902108, PIM3, SNX7, UBE2E1, BCL11B, SLC11A2, TTC12, LINC01779, KIF11, SLAIN2, NT5C3B, MIR4512, QTMAN, HEY1, BEGAIN, RDH10, TSPYL1, RB1, MAP2K4, SH2B1, ENSG00000282988, ENSG00000237517, FAM120A,
NAA15, NR3C1, TCTN3, PLEKHG1, CCDC85A, MIR762HG, HLA-E, ENSG00000233200, HECTD1, AP006623.1, PHLDB1, ING4, SMOC2, ALDOA, ZNF326, CA12, NEK4P2, ATE1, FAM13C, TBC1D14, ENSG00000279742, BCAP29, TMEM170B, ZER1, NCBP2AS2,
MACROD2, WNT7A, SCMH1-DT, ODF2, SPHK1, AC006058.3, NR4A2, SERPINI1, GINS3, ENSG00000278050, CENPC, SSBP4, PNPLA6, ZFP28-DT, ARHGAP27, OLMALINC, AKAP9, APBB3, GREP1, ENSG00000233806, TP53I11, YBX3, RGS20, SGK3, TLCD4,
PYGO1, TRIM59-IFT80, IQGAP2, LOC124900193, THEM4, CDK7, DCLRE1A, EZH1, PANK2, RARB, FLOT2, KPTN, SKIC8, MIER1, MGST1, AMACR, DNMT3A, G3BP1, AP001437.1, THTPA, DPM3, APBA3, CTU2, AC009560.1, SMYD4,
ENSG00000267737, NQO1-DT, TBX20, CD9, SUDS3, FZD3, NECTIN3, ENSG00000228293, LEPR, NENF, MIR193A, ITGA7, GTPBP3, CHGA, RPS21-DT, AL023806.1, NUS1, U2AF1L4, BCL2L2-PABPN1, RHBDF1, CENPP, ADK, ODAD1, KL, TPR,
ENSG00000272657, C1orf56, VPS29, ENSG00000250762, ENSG00000224897, DNAJC6, CARHSP1, DOCK5, NXF1, SPSB4, GTF2I, ENSG00000253133, MIR6720, BATF3, PRDM8, BRD2, MIR4734, ENSG00000271918, CCDC112, XPO5, ENSG00000235501, BUD31, TOB1-AS1, FZD2, NDUFC2-KCTD14,
MIF4GD, PNMA2, USP4, MCFD2, ENSG00000250222, C1QTNF6, ENSG00000244265, PPP4R1, CDK17, LRRC27, RAPH1, ZDHHC18, PARP9, AC005256.1, FEM1C, AP5Z1, METTL23, POLE, SLC25A37, PSTK, ROBO3, GUCY1B2, NFIL3, LIMS2, SOX8,
COPZ1, TIFA, DAZAP2, SP1, AIFM2, RPS24, MPHOSPH6, ZNF511-PRAP1, ENSG00000246323, TBXAS1, ENSG00000279140, AC023509.3, ARHGAP11B-DT, TYW5, MACROH2A2, LINC03235, ARHGAP45, ENSG00000253695, RRN3P1, MIR6892, ENSG00000277511, RNF215, SOAT1, ENSG00000246877, CSRP2,
CABP1-DT, NKX2-1, SCN5A, RDX, SEC62, MRPL40, GBX1, ELF2, RBKS, CRLF1, FZD6, CIDECP1, IFRD1, ATF6, GEMIN8, SAC3D1, TICAM2, LAMB1, SRGAP1, TSFM, FHIP2B, BET1, VMA21, DEK, EPM2A,
LOC100288637, ENSG00000250344, NHS, SNORA16A, GSAP, ADRA1D, ASPHD2, SOD2, AC004156.1, ENSG00000279259, SSH1, LIN7B, RNVU1-27, ERAP1, RIMS2, ARMH3, KANSL1-AS1, PEX14, ARAP3, ANAPC11, ENSG00000223478, ZNF596, PHB1, PPP1R14C, RORA-AS1,
MBNL1, TP53BP2, AC142472.1, MAPK6, FBXO36, LINC03146, SLIT1, HIBCH, CCSAP, TGIF1, CSPP1, RELT, GLB1L3, AC024267.6, TBC1D10A, RNVU1-14, MRPS23, SLC25A14, ZSCAN9, KRT19P2, VSNL1, HDDC3, THAP8, PCOLCE-AS1, PDHB,
MVD, XKR6, IFT140, OTUB2, AL162412.1, ENSG00000260493, EXOG, MZT2B, RNF141, FRG1-DT, BBS2, NRP1, NUDT9, SEPHS1P6, CBX1, PIGO-AS1, KLHDC2, AGPS, RASGEF1A, ZNF516-AS1, SEC14L1, EIF2B2, NSG1, AFF4, MRM3,
TBC1D4, PRPF18, APBA2, ABCF2, FDFT1, FAM124A, DNAH14, PHF23, ENSG00000259827, CYTH2, PAQR8, BCOR, LINC00466, ENSG00000258072, C4orf36, TSPAN5, PLAA, HTT, PRRG2, MYO3A, PARP8, USP31, PCBD2, PAQR5-DT, GFRA2,
RPS19, ZBTB8A, SUCLA2-AS1, HOMER1, EXOSC4, PGCKA1, MGA, KCTD5, AGMAT, SNAI1, TBK1, NCOA1, ACTR3C, TBC1D25, IDH3B, CHST7, SET, HINT1, SLC25A20, ENSG00000280202, CELF2, CDKN2B-AS1, ENSG00000275646, ZNRF1, ENDOV,
ENSG00000263917, GCNT1, TANGO2, STARD8, LOC101927993, HNRNPL, TRMT2A, AC110285.5, ENSG00000231764, ENSG00000232298, OFD1, LMX1B, ENSG00000254860, AC239799.1, ERMARD, ANXA4, ARFGAP3, FRAT2, C14orf93, SNX24, TSHZ3, ETFBKMT, NPAT, ENSG00000267475, RPL23AP5,
ENSG00000251569, CDYL2, GNB5, DCBLD2, XPO6, STK25, SLC48A1, ENSG00000257135, CNIH3, KLF11, SERTAD2, MESP1, SLC39A4, FBXW8, LAMP1, YPEL3-DT, ENSG00000267278, ENO3, AC244453.2, ZNF573, LINC00886, RMC1, ZCWPW1, ZNF77, SYT12,
WDR81, ZNF84-DT, ENSG00000251405, AC128687.2, ENSG00000234695, FOXJ3, SLC39A11, EGR2, DDX17, ZNF644, CCDC134, VPS37D, NPEPPSP1, CCNO-DT, AIMP2, AC005224.1, UBR2, CDC42SE2, POLR2D, MAST1, TTF2, SYNRG, ATG5, FKBP5, TTLL12,
KDM1B, C8orf76, CAV2, BMS1P1, H4C8, EEF1A2, AL442128.2, BRD9, TRIM36, OSBPL9, RNU6-386P, AP003174.1, AP001453.1, ENSG00000227036, AHI1, MAGI1, RANBP17, TCF4, JARID2-AS1, STX16, NUP43, CKMT2-AS1, CACNA2D3, KDSR, PGM5,
ENSG00000260992, TOPORS, RNF130, ENSG00000274864, AL022157.1, PSMB7, HDAC2, G2E3, SNX16, TTC3, CC2D2B, GDNF, FBXO21, EXTL3-AS1, SRRM5, RNF182, ENSG00000274259, SLC41A3, PSMC3, ENSG00000225398, AC005486.1, OXR1, TPM3P9, HPCAL1, SMAD6,
SRP14-DT, WNT2, URGCP, COL4A4, NDUFC2, PPP2R3C, CERS6, DHH-AS1, NSMCE3, MCMBP, PPP3CA, LOC102724135, NUPR1, ALDH1A2, POC1A, ENO2, RUSF1, ZBTB38, NAPG, ARHGEF1, GLI3, H3-3A, RNA5SP492, ZNF155, ADGRD2,
NDE1, PRDM2, AC074212.1, EVA1B, PCBP2, PRKAG2, AGAP3, ADORA2B, LYSMD4, ENSG00000254678, DALRD3, LRIG1, MARCKS, DCUN1D2, SECISBP2L, ENSG00000254732, NTRK2, PCBP1-AS1, ENSG00000280187, AC124254.2, DNM2, ZDHHC23, MYO10, R3HDM2, RF02164,
MTND1P14, AC005837.4, STK40, INSIG1, CEP250, WNT9A, ENSG00000204060, TPM4, ENSG00000235924, ASPH, VESTAR, ENSG00000251604, LRRC63, KLF2-DT, APTX, MCM3AP-AS1, LINC01962, PRR5, PNP, C16orf95-DT, GAPDH, ENSG00000244619, GM2A, COG5, AAMDC,
AC134682.1, C15orf40, TSR1, GCAT, ENSG00000225806, POM121, PIR, ZNF436-AS1, STAT4-AS1, SDC4, LINC01641, DPH5, RCL1, LOC105374235, LINC02028, POPDC1, EXOSC2, SLC30A1, CCDC159, VPS51, CLU, NEO1, NOVA1, GLIPR1L2, ENSG00000271900,
RCOR1, TUBGCP3, AKAP1-DT, ENSG00000267321, MBOAT2, GSE1, GUSBP2, ENSG00000272145, ATP5MK, ZNF410, G3BP2, CEROX1, ATP6V0B, ENSG00000269514, UFL1, CEP15, SMIM10L2A, CDH23, LINC02848, STX12, AC015818.2, NAXE, CYBC1, SLC9A5, HLCS,
MVB12A, NFE2L1-DT, ATAD2B, UBR5, PSMD12, PEX10, MRPL17, TUBGCP2, ARHGEF5, MRPL54, GPSM1, IPO4, SUGT1-DT, USP43, CHD7, RAB11B-AS1, PHF20, PLSCR4, AGPS-DT, ACBD4, LDHA, ELK3, ITPRID2, COMMD4, NECTIN1,
ENSG00000279901, ZNF584, SNX33, SS18L1, ATAD3B, LYST, MCIDAS, ENSG00000259522, RCAN1, ATP1B3, ENSG00000276805, ELAVL2, DDX18, PEDS1, TMEM219, AL357078.1, AC139149.1, NDUFS7, KCNK5, NCKAP5L, SAMD11, ROBO2, TMEM178B, MSI1, MALT1,
ENSG00000258790, CCSER2, PDGFA-DT, ZC2HC1A, EIF2A, TBKBP1, ZNF395, ITPR1, FAAP20, HRAS, MCRIP2, ENSG00000280426, CLN8, ENSG00000271109, KLF16, ISCA2, ENSG00000268858, ENSG00000234336, UNC5A, MAMSTR, ABHD12, TAB2, EGR1, SUSD1, TRAF1,
OSBPL8, FBXL18, PLEKHH1, NQO1, UMPS, SNX11, GCLM, DYNC1LI1, WIPI2, KAT6B, CD164, Z95114.4, CCDC157, COPS8-DT, FAM217B, GNG12, TMLHE, KCNH5, ADAM15, CALM3, PRUNE2, KMT2C, AK2, ENSG00000259215, ENSG00000262304,
SLCO2A1, LRRTM4, NCAPH2, NCOA7, OTULINL, ADRM1, MB21D2, TMBIM4, CDH24, NLGN1, SNORD12C, PTBP2, RASAL2-AS1, BBX, MTFR2, ZNHIT3, SUPT5H, RAP1B, SLC40A1, ADI1, ENSG00000272741, RNVU1-2, PCNA, AP003068.3, ENSG00000241057,
AC022364.1, ADAMTSL1, CARMIL2, FOXB1, SMIM10, LPCAT3, MICAL1, LRRC3-DT, TSEN54, GPALPP1, CYP1B1, GAS7, MALSU1, ENSG00000188002, ENPP1, GLIS1, LIAT1, ATAD3A, FAM20B, LINC02980
